Organism: Schizosaccharomyces pombe
Source: PomBase single-locus phenotype annotations

Genes whose perturbation gives this phenotype (1):
- ptn1 (phosphatidylinositol-3,4,5-trisphosphate3-phosphatase Ptn1): ptn1delta (deletion, Substance quantification) PMID:15249580

Phenotype: increased cellular phosphatidylinositol-3,4,5-trisphosphate level
A cell phenotype observed in the vegetative growth phase of the life cycle in which the amount of phosphatidylinositol-3,4,5-trisphosphate measured in a cell is higher than normal.
Identifier: FYPO:0006488
Synonyms: increased cellular 1-phosphatidyl-1D-myo-inositol 3,4,5-trisphosphate level; increased cellular phosphatidylinositol-3,4,5-trisphosphate level during vegetative growth; increased cellular PI(3,4,5)P3 level
Parent terms: is a increased level of substance in cell during vegetative growth
Child terms with annotated genes: increased phosphatidylinositol-3,4,5-trisphosphate level in plasma membrane (1)
